GO term: RNA splicing
Species: Caenorhabditis elegans
Database: Gene Ontology annotations
Description: The process of removing sections of the primary RNA transcript to remove sequences not present in the mature form of the RNA and joining the remaining sections to form the mature form of the RNA.
Identifier: GO:0008380
Parent terms: is a RNA processing
Child terms with annotated genes: RNA splicing, via transesterification reactions (165); RNA splicing, via endonucleolytic cleavage and ligation (7)
Aspect: biological process
Evidence codes: IBA biological aspect of ancestor; IEA electronic annotation; IMP mutant phenotype; NAS non-traceable author statement

Genes annotated directly (8):
- hpl-2 (Chromobox protein homolog hpl-2): involved in, IMP PMID:29760282
- mag-1 (Protein mago nashi homolog): involved in, IEA; IBA
- rsp-1 (putative splicing factor, arginine/serine-rich 1): involved in, NAS PMID:10906451
- rsp-2 (putative splicing factor, arginine/serine-rich 2): involved in, NAS PMID:10906451
- rsp-3 (putative splicing factor, arginine/serine-rich 3): involved in, NAS PMID:10747030
- rsp-5 (putative splicing factor, arginine/serine-rich 5): involved in, NAS PMID:10906451
- rsp-6 (putative splicing factor, arginine/serine-rich 6): involved in, NAS PMID:10906451
- tdp-1 (Tar DNA-binding protein homolog 1): involved in, IMP PMID:29760282

Genes annotated directly: involved in, IBA (6):
acin-1 wbp-11 smu-1 T04H1.5 wbp-4 rnp-4

Genes annotated directly: involved in, IEA (5):
prp-18 prp-31 sluh-7 snr-4 snrp-27

Further genes annotated to more specific terms (161):
arch-1 B0205.15 bcas-2 bud-13 bud-31 C24H11.5 cacn-1 casc-3 ccdc-12 cdc-5L clpf-1 ctnb-1 cus-2 cwc-15 cwf-19L1 cwf-19L2 cyn-12 D1007.4 dbr-1 ddx-17 ddx-23 ddx-46 dib-1 dnj-22 E02H1.5
eftu-2 eif-4A3 emb-4 etr-1 F07D3.3 F10B5.2 F10E9.5 F28C1.1 F33D11.10 F36H12.65 F40F8.11 fox-1 gkow-1 gut-2 hel-1 hrpa-1 hrpu-1 isy-1 let-858 lsm-3 lsm-4 lsm-5 lsm-6 lsm-7 lsm-8
luc-7L luc-7L3 mel-46 mett-10 mfap-1 mina-1 mog-1 mog-2 mog-3 mog-5 mog-7 ncbp-1 ncbp-2 nova-1 pgl-1 phf-5 plrg-1 pmlr-1 pqbp-1.1 prp-17 prp-19 prp-3 prp-38 prp-39 prp-4
prp-40 prp-6 prp-8 prp-9 prpf-4 ptb-1 R05D3.8 rbm-17 rbm-42 rbm-5 rbmx-2 repo-1 rnf-113 rnp-2 rnp-3 rnp-5 rnp-6 rnp-7 rsp-4 rsp-7 rsp-8 rtcb-1 sacy-1 sap-49 sde-2
sfa-1 sftb-1 sftb-2 skp-1 sls-2.1 sls-2.10 sls-2.11 sls-2.13 sls-2.14 sls-2.15 sls-2.16 sls-2.3 sls-2.4 sls-2.5 sls-2.6 sls-2.7 smi-1 smu-2 snr-1 snr-2 snr-3 snr-5 snr-6 snr-7 snrp-200
snrp-3 snrp-40.1 snu-13 snu-23 snu-66 spk-1 sqd-1 stip-1 sup-12 swp-1 syf-1 syf-2 syf-3 T12A2.21 T23G11.4 teg-1 teg-4 tofu-2 tofu-7 tsen-2 tsen-34 tsen-54 uaf-1 uaf-2 ubl-5
unc-75 usp-39 wdr-83 xol-1 Y108G3AL.2 Y119D3B.12 Y54G2A.12 Y54G2A.13 yju-2 zfr-1 ZK1307.9
